embryonic/larval thoracic alary-related muscle cell
Drosophila melanogaster, Alliance of Genome Resources curated wild-type expression

Muscle cell of a thin, elongated, multinucleated visceral muscle that displays oblique orientation and extends over several adjacent segments, connecting the midgut to the exoskeleton. These muscles connect anteriorly to the exoskeleton via attachment to tendon cells along the posterior boundary of thoracic segments, and extend posteriorly, intertwining with cephalic tracheal branches, to attachment points on the midgut.

Identifier: FBbt:00046039
Synonyms: TARM
Parent terms: is a larval visceral muscle cell
Child terms with annotated genes: muscle cell of embryonic/larval thoracic alary-related muscle T1 (1)

Genes expressed here (1):
- tup (tailup): (larval stage, in situ reporter) PMID:32188630

Further genes annotated to more specific terms (1):
- FoxL1 (Forkhead box L1)
